# ergothioneine biosynthetic process

Organism: Schizosaccharomyces pombe
Source: Gene Ontology annotations
Aspect: biological process
Evidence codes: IEA electronic annotation; IMP mutant phenotype

The chemical reactions and pathways resulting in the formation of ergothioneine, a naturally occurring metabolite of histidine with antioxidant properties.

Genes annotated directly (2):
- egt1 (ergothioneine biosynthesis protein Egt1): involved in, IMP PMID:24828577; IEA
- egt2 (ergothioneine biosynthesis methyltransferase Egt2): involved in, IMP PMID:24828577; IEA

Identifier: GO:0052699
Synonyms: (2S)-3-(2-mercapto-1H-imidazol-5-yl)-2-(trimethylazaniumyl)propanoate biosynthetic process; 2-mercaptoergothioneine trimethylbetaine anabolism; 2-mercaptoergothioneine trimethylbetaine biosynthesis; 2-mercaptoergothioneine trimethylbetaine biosynthetic process; 2-mercaptoergothioneine trimethylbetaine formation; 2-mercaptoergothioneine trimethylbetaine synthesis
Parent terms: is a sulfur amino acid biosynthetic process; is a amino-acid betaine biosynthetic process; is a modified histidine biosynthetic process
